# regulation of transcription involved in g1/s transition of mitotic cell cycle

Organism: Homo sapiens
Source: Harmonizome dataset GO Biological Process Annotations
Set type: biological process
Association: gene-biological process associations from curated gene annotations
Measurement: association by literature curation

Any process that regulates transcription such that the target genes are involved in the transition between G1 and S phase of the mitotic cell cycle. (Gene Ontology, GO_0000083)

Genes (26):
BACH1, BRD4, CCNA1, CCNE1, CDC45, CDC6, CDK1, CDT1, DHFR, E2F1, E2F4, E2F6, E2F7, FBXO5, GFI1, HINFP, ID2, KLF11, NPAT, ORC1, PCNA, POLA1, RB1, RRM2, TYMS,
ZPR1

Link: http://amigo.geneontology.org/amigo/term/GO:0000083
